Organism: Rattus norvegicus
Source: Rat Genome Database disease ontology annotations
Evidence codes: ISO sequence orthology; ISS sequence or structural similarity

Genes annotated directly (1):
- Foxn1 (forkhead box N1): ISO from CTD; ISO from OMIM; ISO from ClinVar PMID:10206641; 1 more

Disease: T-cell immunodeficiency, congenital alopecia, and nail dystrophy
A severe combined immunodeficiency characterized by congenital alopecia, severe T-cell immunodeficiency, and ridging, pitting or curving of all nails that has material basis in homozygous mutation in the FOXN1 gene on chromosome 17q11-q12.
Identifier: DOID:0060769
Synonyms: alymphoid cystic thymic dysgenesis; congenital alopecia and nail dystrophy associated with severe functional T-cell immunodeficiency; Pignata Guarino syndrome; severe T-cell immunodeficiency-congenital alopecia-nail dystrophy syndrome; winged helix deficiency
Parent terms: is a autosomal recessive disease; is a physical disorder; is a nail disease; is a severe combined immunodeficiency; is a alopecia
